Organism: Mus musculus
Source: miEAA, miRBase Seed family mature

microRNAs (1):
- mmu-miR-667-3p

microRNA set: GACACCU
